# SMAD5 (SMAD family member 5)

Organism: Homo sapiens
Source: ChEA3 tissue library, adipose
Content: genes co-expressed with the factor in samples of this tissue

Co-expressed genes (300):
ZNF354C, ZBTB41, APPBP2, ITCH, ANKIB1, APPL1, HCFC2, PRKD3, STAM2, ZNF12, SMARCAD1, RB1CC1, CDC27, ARHGAP12, PTAR1, ZBTB33, CHIC1, TMEM106B, SLC26A2, TPP2, ZMYM1, KRR1, TOGARAM1, ZZZ3, YES1,
ZNF148, MTREX, SOCS4, DNAJB14, CUL5, TRIM23, DCAF17, ZBTB11, CHM, SLK, SPAST, DZIP3, ZNF623, LTN1, KLHL28, MINDY2, MIB1, RAB3GAP2, CPNE3, SKIC3, TAF2, WASHC4, MYNN, LIN54, ACAP2,
ZBTB44, FKTN, XPO4, ATF2, XIAP, TRMT5, CEP120, TASOR, PDS5A, INTS2, DIS3, KIDINS220, G2E3, ZNF501, ICE1, ZFR, ASB7, LMBRD2, FNDC3A, USP45, ZDBF2, STAG1, CCNT1, ATP11C, FHIP2A,
BCLAF1, ARB2A, UTP23, PRPF40A, SENP6, CRNKL1, ZNF24, TNKS, ATG2B, POLK, CEP57, SMC5, MIER3, TMEM65, ARL5A, NUDT21, TTC3, EXOC5, ZBTB24, ZBTB1, ZBTB6, ATE1, ZNF197, CAMSAP2, HAUS6,
SNRNP48, FBXO28, ANGEL2, ZNF776, SMAD4, TBC1D23, PIKFYVE, RAB33B, AKAP11, CMTR2, PKN2, ETAA1, DNAJC13, NAA30, BBX, ZNF770, TOPBP1, MKLN1, TMEM161B, ESYT2, EXOC8, DNAJC3, TBL1XR1, ZNF41, POLR2M,
PWWP2A, PIBF1, TTC33, VIRMA, RBAK, ZC3H11A, ATP6V1C1, DPY19L4, ZC3H12C, THUMPD1, USP47, OSBPL8, RELCH, GTPBP10, UFL1, UBE4A, RDX, SAMD8, ZNF136, DPP8, MIS18BP1, CEP44, ZMYM4, SPIN1, SPAG9,
PIK3C2A, ZNF615, ZNF614, MAP3K2, PPIP5K2, TCF12, ZDHHC21, ZNF441, ATL3, ZNF451, CEP290, CAND1, DHX40, LRRC58, EIF4B, FNIP1, SNX14, VEZT, LRP6, ZBTB38, SOCS6, MATR3, ZNF84, TBCEL, KRIT1,
BTAF1, XRN1, PGGT1B, RNF170, OTUD6B, RFC1, PJA2, SETX, N4BP2, RAB8B, SLC25A40, PUS10, DPY19L3, CPD, RIMOC1, RNMT, DNAJC24, CCDC186, SETD7, ZFYVE16, GXYLT1, UBR2, FBXO38, PHF20L1, NPAT,
KIAA0753, MAP3K7, BNIP2, JMY, FOXN2, AQR, CEP162, MAPK8, ZNF75D, UEVLD, TRPM7, ZKSCAN8, FAM217B, ARHGAP5, GTF3C4, EFCAB7, SIKE1, FRS2, ANKRD13C, CLCN3, DCP2, SNTB2, SRPK2, TEAD1, GABPA,
TRAPPC11, AVL9, TMX4, NR3C1, TRIM2, ZNF621, SREK1IP1, ZFP91, GALNT4, TTC21B, KIAA1586, NEK1, CILK1, CHML, ZMYM5, ZNF780B, RIF1, NUP160, MAN1A2, PLEKHA8, FPGT, DENND1B, DDX6, TBC1D5, PIK3CA,
ZNF841, ZNF184, ZBTB34, PDP1, AP1G1, SEPSECS, EDEM3, BIVM, RLF, NIPAL2, PPP6R3, VPS41, EEA1, FYTTD1, TMX3, TMOD3, ZNF616, FBXO34, ARFGEF2, LRCH2, CDC40, GULP1, CDK19, CRCP, TMED8,
SCAF11, CGGBP1, METTL14, UBE3A, ZNF639, PRKAA1, THAP6, BMPR1A, AGPS, SLFN12, MPHOSPH9, CD2AP, SLC30A4, MTMR6, MTX3, ELOCP19, ELK4, FAR1, AHCTF1, ZNF292, TRAF6, ZNF507, ZNF597, AKAP10, ZNF181
